# protein N-linked glycosylation

Organism: Danio rerio
Source: Gene Ontology annotations
Aspect: biological process
Evidence codes: IBA biological aspect of ancestor; IEA electronic annotation; IMP mutant phenotype; ISS sequence or structural similarity

A protein glycosylation process in which a carbohydrate or carbohydrate derivative unit is added to a protein via the N4 atom of an asparagine residue.

Genes annotated directly (8):
- alg11 (ALG11 alpha-1,2-mannosyltransferase): involved in, ISS
- alg6 (ALG6 alpha-1,3-glucosyltransferase): acts upstream of or within, ISS
- alk (ALK receptor tyrosine kinase): acts upstream of or within, ISS PMID:14961282
- ddost (dolichyl-diphosphooligosaccharide--protein glycosyltransferase non-catalytic subunit): involved in, IEA; IBA
- mgat1b (alpha-1,3-mannosyl-glycoprotein 2-beta-N-acetylglucosaminyltransferase b): acts upstream of or within, IMP PMID:37998752; IMP PMID:39189261 | involved in, IBA
- rpn2 (ribophorin II): involved in, IEA
- stt3b (STT3 oligosaccharyltransferase complex catalytic subunit B): involved in, IBA; IEA
- trappc11 (trafficking protein particle complex subunit 11): acts upstream of or within, IMP PMID:26912795

Genes annotated directly: involved in, IBA (15):
- gnptab (N-acetylglucosamine-1-phosphate transferase subunits alpha and beta)
- si:ch73-91k6.2 (si:ch73-91k6.2)
- uggt1 (UDP-glucose glycoprotein glucosyltransferase 1)
- alg10 (ALG10 alpha-1,2-glucosyltransferase)
- alg9 (ALG9 alpha-1,2-mannosyltransferase)
- magt1 (magnesium transporter 1)
- zgc:101663 (zgc:101663)
- fut8b (fucosyltransferase 8b (alpha (1,6) fucosyltransferase))
- mgat1a (alpha-1,3-mannosyl-glycoprotein 2-beta-N-acetylglucosaminyltransferase a)
- ostc (oligosaccharyltransferase complex subunit)
- ost4 (oligosaccharyltransferase complex subunit 4 (non-catalytic))
- st6gal1 (ST6 beta-galactosamide alpha-2,6-sialyltranferase 1)
- mgat4b (alpha-1,3-mannosyl-glycoprotein 4-beta-N-acetylglucosaminyltransferase B)
- pmm1 (phosphomannomutase 1)
- entpd5a (ectonucleoside triphosphate diphosphohydrolase 5a)

Further genes annotated to more specific terms (18):
dpm3, engase, fut8a, ganaba, ganabb, ganc, man2a1, man2a2, pofut3, pofut4, prkcsh, rft1, srd5a3, st8sia1, st8sia5, st8sia6, st8sia7.1, zgc:92907

Identifier: GO:0006487
Synonyms: protein amino acid N-linked glycosylation
Parent terms: is a glycoprotein biosynthetic process
Child terms with annotated genes: dolichol-linked oligosaccharide biosynthetic process (7); N-glycan processing (17)
